# 1-phosphatidylinositol-4-phosphate 5-kinase activity

Organism: Homo sapiens
Source: miEAA, miRPathDB GO Molecular function mature

microRNAs (1):
hsa-miR-218-5p
